# regulation of leukocyte adhesion to arterial endothelial cell

Organism: Macaca mulatta
Source: Gene Ontology annotations
Aspect: biological process
Evidence codes: IEA electronic annotation

Any process that modulates the frequency, rate or extent of leukocyte adhesion to arterial endothelial cell.

Genes annotated directly (1):
- ZDHHC21 (zinc finger DHHC-type palmitoyltransferase 21): involved in, IEA

Further genes annotated to more specific terms (5):
ALOX5 EFNB2 EPHA4 KLF4 TNF

Identifier: GO:1904997
Parent terms: is a regulation of leukocyte adhesion to vascular endothelial cell
Regulates: regulates leukocyte adhesion to arterial endothelial cell
Child terms with annotated genes: negative regulation of leukocyte adhesion to arterial endothelial cell (1); positive regulation of leukocyte adhesion to arterial endothelial cell (4)
